Organism: Rattus norvegicus
Source: Gene Ontology annotations
Aspect: biological process
Evidence codes: ISO sequence orthology; ISS sequence or structural similarity

Genes annotated directly (3):
- Dagla (diacylglycerol lipase, alpha): acts upstream of or within, ISO
- Alox15b (arachidonate 15-lipoxygenase, type B): involved in, ISS; ISO
- Daglb (diacylglycerol lipase, beta): acts upstream of or within, ISO

GO term: cannabinoid biosynthetic process
The chemical reactions and pathways resulting in the formation of cannabinoid.
Identifier: GO:1901696
Synonyms: cannabinoid anabolism; cannabinoid biosynthesis; cannabinoid formation; cannabinoid synthesis
Parent terms: is a biosynthetic process
